# LINC02019

Organism: Homo sapiens
Source: Enrichr library lncHUB lncRNA Co-Expression
Set type: genes whose expression correlates most with the named gene across public RNA-seq samples
Resource: https://amp.pharm.mssm.edu/lnchub/

Genes (100):
- ADGRE2 (adhesion G protein-coupled receptor E2)
- AGAP4 (ArfGAP with GTPase domain, ankyrin repeat and PH domain 4)
- AGAP5 (ArfGAP with GTPase domain, ankyrin repeat and PH domain 5)
- AGAP6 (ArfGAP with GTPase domain, ankyrin repeat and PH domain 6)
- AGO4 (argonaute RISC component 4)
- ANKRD13D (ankyrin repeat domain 13D)
- ARMH1 (armadillo like helical domain containing 1)
- ARRDC5 (arrestin domain containing 5)
- ATG16L2 (autophagy related 16 like 2)
- ATP8B4 (ATPase phospholipid transporting 8B4 (putative))
- BIN2 (bridging integrator 2)
- BTBD18 (BTB domain containing 18)
- C11orf21 (chromosome 11 open reading frame 21)
- C16orf54 (chromosome 16 open reading frame 54)
- C3orf62 (chromosome 3 open reading frame 62)
- CARD8 (caspase recruitment domain family member 8)
- CCDC200 (coiled-coil domain containing 200)
- CCNL1 (cyclin L1)
- CD33 (CD33 molecule)
- CENATAC (centrosomal AT-AC splicing factor)
- CFP (complement factor properdin)
- CLEC12A (C-type lectin domain family 12 member A)
- CLEC12B (C-type lectin domain family 12 member B)
- CNTRL (centriolin)
- CSF3R (colony stimulating factor 3 receptor)
- DENND3 (DENN domain containing 3)
- DENND4B (DENN domain containing 4B)
- DNAH1 (dynein axonemal heavy chain 1)
- DOCK2 (dedicator of cytokinesis 2)
- DPEP2 (dipeptidase 2)
- EBLN2 (endogenous Bornavirus like nucleoprotein 2)
- EVI2B (ecotropic viral integration site 2B)
- FAM228B (family with sequence similarity 228 member B)
- FAM229A (family with sequence similarity 229 member A)
- FLT3 (fms related receptor tyrosine kinase 3)
- FMNL1 (formin like 1)
- GAB3 (GRB2 associated binding protein 3)
- GAPT (GRB2 binding adaptor protein, transmembrane)
- GOLGA8H (golgin A8 family member H)
- IL17RA (interleukin 17 receptor A)
- INPP5D (inositol polyphosphate-5-phosphatase D)
- IRAK3 (interleukin 1 receptor associated kinase 3)
- LAIR1 (leukocyte associated immunoglobulin like receptor 1)
- LENG8 (leukocyte receptor cluster member 8)
- LILRA1 (leukocyte immunoglobulin like receptor A1)
- LINGO3 (leucine rich repeat and Ig domain containing 3)
- LRRC37A (leucine rich repeat containing 37A)
- LRRC37B (leucine rich repeat containing 37B)
- LY6G5B (lymphocyte antigen 6 family member G5B)
- LYL1 (LYL1 basic helix-loop-helix family member)
- MNDA (myeloid cell nuclear differentiation antigen)
- MS4A4E (membrane spanning 4-domains A4E)
- MYO1F (myosin IF)
- NAIP (NLR family apoptosis inhibitory protein)
- NCKAP1L (NCK associated protein 1 like)
- NFE2 (nuclear factor, erythroid 2)
- NKTR (natural killer cell triggering receptor)
- NLRP3 (NLR family pyrin domain containing 3)
- NPIPB13 (nuclear pore complex interacting protein family, member B13)
- NPIPB2 (nuclear pore complex interacting protein family member B2)
- NPIPB3 (nuclear pore complex interacting protein family member B3)
- NPIPB4 (nuclear pore complex interacting protein family member B4)
- NPIPB5 (nuclear pore complex interacting protein family member B5)
- NPIPB6 (nuclear pore complex interacting protein family member B6)
- NPIPB8 (nuclear pore complex interacting protein family member B8)
- NPIPB9 (nuclear pore complex interacting protein family member B9)
- NUTM2G (NUT family member 2G)
- ORMDL1 (ORMDL sphingolipid biosynthesis regulator 1)
- P2RX1 (purinergic receptor P2X 1)
- P2RY8 (P2Y receptor family member 8)
- PARVG (parvin gamma)
- PEAK3 (PEAK family member 3)
- PLCB2 (phospholipase C beta 2)
- PNISR (PNN interacting serine and arginine rich protein)
- POLG2 (DNA polymerase gamma 2, accessory subunit)
- PRAM1 (PML-RARA regulated adaptor molecule 1)
- RAB44 (RAB44, member RAS oncogene family)
- RASGRP2 (RAS guanyl releasing protein 2)
- RASGRP4 (RAS guanyl releasing protein 4)
- RASSF1 (Ras association domain family member 1)
- RBM5 (RNA binding motif protein 5)
- RGL4 (ral guanine nucleotide dissociation stimulator like 4)
- RGS18 (regulator of G protein signaling 18)
- RNF24 (ring finger protein 24)
- RSKR (ribosomal protein S6 kinase related)
- S100Z (S100 calcium binding protein Z)
- SEC31B (SEC31 homolog B, COPII component)
- SIRPB2 (signal regulatory protein beta 2)
- SPN (sialophorin)
- SRGN (serglycin)
- SYNE3 (spectrin repeat containing nuclear envelope family member 3)
- TEX52 (testis expressed 52)
- TMEM71 (transmembrane protein 71)
- TSPAN32 (tetraspanin 32)
- TSSK3 (testis specific serine kinase 3)
- TSSK4 (testis specific serine kinase 4)
- TTLL3 (tubulin tyrosine ligase like 3)
- WDFY2 (WD repeat and FYVE domain containing 2)
- ZMYM6 (zinc finger MYM-type containing 6)
- ZNF333 (zinc finger protein 333)
